Organism: Homo sapiens
Source: miEAA, miRWalk GO mature

microRNAs (25):
- hsa-miR-98-5p
- hsa-miR-186-5p
- hsa-miR-16-5p
- hsa-miR-19b-3p
- hsa-miR-562
- hsa-miR-34a-5p
- hsa-miR-26b-5p
- hsa-miR-21-5p
- hsa-miR-193b-3p
- hsa-miR-200c-3p
- hsa-miR-15a-5p
- hsa-miR-335-5p
- hsa-miR-615-3p
- hsa-miR-183-5p
- hsa-miR-423-5p
- hsa-miR-200b-3p
- hsa-let-7a-5p
- hsa-miR-9-5p
- hsa-miR-130b-3p
- hsa-miR-1-3p
- hsa-miR-378a-3p
- hsa-miR-18a-5p
- hsa-miR-155-5p
- hsa-miR-429
- hsa-miR-192-5p

microRNA set: GO0007175 negative regulation of epidermal growth factor activated receptor activity
